Organism: Homo sapiens
Source: Gene Ontology annotations
Aspect: molecular function
Evidence codes: IBA biological aspect of ancestor; IDA direct assay; IEA electronic annotation; IMP mutant phenotype

Genes annotated directly (2):
- TMT1B: enables, IMP (has input hydrosulfide) PMID:33649426; IDA PMID:37137720; IEA; IBA
- TMT1A: enables, IDA PMID:37137720; IEA

GO term: thiol S-methyltransferase activity
Catalysis of the reaction: S-adenosyl-L-methionine + a thiol = S-adenosyl-L-homocysteine + a thioether.
Identifier: GO:0018708
Parent terms: is a S-methyltransferase activity; is a S-adenosylmethionine-dependent methyltransferase activity
